# developmental and epileptic encephalopathy 53

Organism: Homo sapiens
Source: Rat Genome Database disease ontology annotations
Evidence codes: IAGP association of genotype and phenotype

A developmental and epileptic encephalopathy characterized by infantile onset of intractable seizures, hypotonia, poor or absent global development, severe intellectual disability and spastic quadriplegia that has material basis in homozygous or compound heterozygous mutation in the SYNJ1 gene on chromosome 21q22.

Genes annotated directly (1):
- SYNJ1 (synaptojanin 1): IAGP from ClinVar; IAGP from OMIM; IAGP from ClinVar PMID:16199547; 12 more

Identifier: DOID:0080464
Synonyms: DEE53; early infantile epileptic encephalopathy 53; EIEE53
Parent terms: is a early infantile epileptic encephalopathy; is a autosomal recessive disease; is a developmental and epileptic encephalopathy
